Organism: Homo sapiens
Source: Harmonizome dataset GeneSigDB Published Gene Signatures
Set type: PubMedID
Association: gene-PubMedID associations by PubMedID of publication reporting gene signature
Measurement: association by data aggregation

Genes (27):
B3GAT3, BACH1, C18orf54, CDC42, DCX, ESCO1, FNIP1, FOLR1, GCNT2, GPD2, HECTD1, MALAT1, NRIP1, PCBP2, PGGT1B, PTBP2, RAB3B, RBAK, SLC39A14, SMAD5, UBE2W, UFM1, UHMK1, XKR6, ZFR,
ZNF655, ZNF660

Gene list: 17880687-Table2
Study: PMID:17880687
Link: http://genesigdb.org/genesigdb/signaturedetail.jsp?signatureId=17880687-Table2
